Organism: Mus musculus
Source: Gene Ontology annotations
Aspect: cellular component
Evidence codes: IBA biological aspect of ancestor; IDA direct assay; IEA electronic annotation; ISO sequence orthology; ISS sequence or structural similarity

Genes annotated directly (6):
- Myzap (myocardial zonula adherens protein): part of, ISO
- Gtf2h3: part of, IEA; ISO
- Gtf2a1: part of, IEA
- Recql5 (RecQ protein-like 5): part of, IEA; ISO
- Taf10 (TATA-box binding protein associated factor 10): part of, IDA PMID:28893950
- Rprd2 (regulation of nuclear pre-mRNA domain containing 2): part of, ISS; ISO

Genes annotated directly: part of, ISS; IEA; ISO (4):
- Polr2m (polymerase (RNA) II (DNA directed) polypeptide M)
- Rpap2 (RNA polymerase II associated protein 2)
- Rprd1a (regulation of nuclear pre-mRNA domain containing 1A)
- Rprd1b (regulation of nuclear pre-mRNA domain containing 1B)

Genes annotated directly: part of, IBA (4):
- Brf1
- Brf2
- Ercc3 (excision repair cross-complementing rodent repair deficiency, complementation group 3)
- Gtf2b

GO term: transcription preinitiation complex
A protein-DNA complex composed of proteins binding promoter DNA to form the transcriptional preinitiation complex (PIC), the formation of which is a prerequisite for transcription.
Identifier: GO:0097550
Synonyms: DNA-templated transcriptional preinitiation complex; transcriptional pre-initiation complex; transcriptional preinitiation complex
Parent terms: is a protein-DNA complex
